# GO0031065 positive regulation of histone deacetylation

Organism: Homo sapiens
Source: miEAA, miRWalk GO mature

microRNAs (40):
- hsa-let-7a-5p
- hsa-let-7b-5p
- hsa-miR-1-3p
- hsa-miR-10b-5p
- hsa-miR-125a-5p
- hsa-miR-125b-5p
- hsa-miR-1285-3p
- hsa-miR-137-3p
- hsa-miR-150-5p
- hsa-miR-15a-5p
- hsa-miR-16-5p
- hsa-miR-183-5p
- hsa-miR-18a-3p
- hsa-miR-21-5p
- hsa-miR-210-3p
- hsa-miR-214-3p
- hsa-miR-221-3p
- hsa-miR-222-3p
- hsa-miR-24-3p
- hsa-miR-25-3p
- hsa-miR-26a-5p
- hsa-miR-27a-3p
- hsa-miR-30b-5p
- hsa-miR-30d-5p
- hsa-miR-324-5p
- hsa-miR-335-5p
- hsa-miR-34a-5p
- hsa-miR-378a-3p
- hsa-miR-380-5p
- hsa-miR-421
- hsa-miR-423-3p
- hsa-miR-454-3p
- hsa-miR-485-5p
- hsa-miR-504-5p
- hsa-miR-605-5p
- hsa-miR-608
- hsa-miR-612
- hsa-miR-633
- hsa-miR-744-5p
- hsa-miR-940
